# Mycn (Mycn proto-oncogene, bHLH transcription factor)

Organism: Mus musculus
Source: DoRothEA
Confidence scale: A (highest, curated) to E (lowest, predicted from motifs or co-expression)

Confidence A, negative mode of regulation (1):
Mxi1

Confidence A, positive mode of regulation (12):
- Ctsd (cathepsin D)
- Mcm2 (minichromosome maintenance complex component 2)
- Mcm3 (minichromosome maintenance complex component 3)
- Mcm4 (minichromosome maintenance complex component 4)
- Mcm5 (minichromosome maintenance complex component 5)
- Mcm6 (minichromosome maintenance complex component 6)
- Mcm7 (minichromosome maintenance complex component 7)
- Mcm8 (minichromosome maintenance 8 homologous recombination repair factor)
- Mdm2 (MDM2 proto-oncogene)
- Ndrg1 (N-myc downstream regulated gene 1)
- Nes (nestin)
- Trp53 (transformation related protein 53)
